Gene list: ALDH18A1
Species: Homo sapiens
Database: Harmonizome dataset Pathway Commons Protein-Protein Interactions
Description: aldehyde dehydrogenase 18 family, member A1. This gene is a member of the aldehyde dehydrogenase family and encodes a bifunctional ATP- and NADPH-dependent mitochondrial enzyme with both gamma-glutamyl kinase and gamma-glutamyl phosphate reductase activities. The encoded protein catalyzes the reduction of glutamate to delta1-pyrroline-5-carboxylate, a critical step in the de novo biosynthesis of proline, ornithine and arginine. Mutations in this gene lead to hyperammonemia, hypoornithinemia, hypocitrullinemia, hypoargininemia and hypoprolinemia and may be associated with neurodegeneration, cataracts and connective tissue diseases. Alternatively spliced transcript variants, encoding different isoforms, have been described for this gene. [provided by RefSeq, Jul 2008] (NCBI Entrez Gene Database, 5832)
Link: http://www.ncbi.nlm.nih.gov/gene/5832
Set type: interacting protein
Association: protein-protein associations from low-throughput or high-throughput protein-protein interaction data
Measurement: association by data aggregation

Genes (1246):
PRR4, PPP2R1A, MRPS15, HAUS3, ATXN10, NUP188, RBM4, RPL5, TMPO, KPNA4, ACTR3, SSB, FOLR1, RPS2, IQGAP3, MRPS6, GRK3, EPN1, TRMT10C, PAFAH1B3, PSMA5, CPM, PYCR2, PSMB2, P4HA1,
HAUS7, ADK, SLMAP, ZNF174, ME2, LRRC8C, OTULINL, PLOD3, ZYX, ZSCAN12, NUDT21, AHCY, RPL36, C1QBP, PHB2, RPL11, HNRNPK, HNRNPU, COPB2, SNRPD3, CUL3, HERC2, ITGA4, CLGN, FARS2,
RARS1, ZNF768, RCN1, YWHAE, APEH, NQO1, IARS1, MRPL10, TFRC, DAP3, PLEC, PRMT1, TUBG1, SRP14, CLTC, PPP2CB, CHCHD3, USP15, AIMP2, SNRPD2, CBX1, RPL18A, PTPN14, MISP, SLC3A2,
HNRNPF, FBXW7, MDM2, ACTN2, RPS11, M6PR, RNGTT, APOE, IPO9, RRAS2, ACADVL, ANXA2, NME4, ATP5F1B, YWHAZ, VARS1, UBE2NL, GRSF1, SFPQ, RPL10A, MACROD1, SLC25A3, MCM2, PSMB3, GTF3C3,
SRM, GTF3C1, NUP133, NDUFA5, GFPT1, RAB5C, YME1L1, LYPLA1, SURF4, DNM3, CLIC1, NCSTN, ALDH1B1, SLC1A5, MRPL15, VPS35, TCF3, COPG1, KEAP1, PIK3R2, ECH1, RFC2, ALAD, PPP1CA, HNRNPAB,
SUN2, BICD2, YARS1, HSP90AB4P, PFN1, FUS, GMPS, SMARCA5, MRPL19, PSMD9, ACTC1, GADD45GIP1, RPL4, DNM1, SART1, KHSRP, PTPN23, ATP5PB, FBXW8, ACO2, MOB4, IRS4, MAPKAP1, XPO1, GOLGA7,
RPS6KA1, SUCLG1, FASTKD1, LMNA, AARS2, PRDX4, MTPAP, STAU1, NDUFA2, HDAC1, ITSN2, KRT2, DYNC1H1, FLNA, BEND3, SUCLA2, IMPDH2, CSDE1, IGF2BP2, PDIA6, SLC25A18, PPP1R10, HNRNPH3, FERMT3, PIN1,
MRPS34, MRPS31, PTCD3, FUBP3, RNH1, HAUS8, DARS1, SCAMP3, NDUFA8, MTIF2, SNRPF, RPL27A, FBL, XPOT, RPL3, AFG3L2, RFC5, MRPL51, H1-5, HK1, AKR7A2, PLK1, MYO5C, DLD, CARS1,
RPA1, MRPL4, ERLIN1, RPL23A, ASS1, HBA2, ERLIN2, MAP4, RPL32, DDOST, ANKRD17, DSG2, FKBP4, RREB1, ABCD1, RBM14, ILKAP, OGDH, SNRNP70, MSN, MRPS22, NSF, NUP153, OGDHL, MRRF,
PRPF8, WDR77, AP1B1, MACF1, HSD17B10, HELLS, USP9X, BABAM2, GSTK1, ACSM3, MRPL16, RPL35, ZNF687, SRSF9, SNRPA1, HSPA5, NIBAN1, PI4KA, MRPL24, NONO, RPS3A, SERPINB8, MYH10, LGALS1, TNPO1,
DDX21, MIF, MTRES1, PCMT1, ERAL1, NGRN, ACTN4, DYNC1LI2, UCK2, MICAL3, PFKL, ARPC4, ARPC3, CYRIA, BZW2, MATR3, RPL12, GTF3C2, UBR2, MALSU1, ATP5PO, MRPS26, LATS2, FANCD2, ATP5ME,
CD2AP, PSMA6, MCM4, PDHB, CDC37, DHCR24, RPS16, RPS26, PATJ, RPS6, YWHAB, CTPS1, IGHG1, PRKACB, ATL3, RPL38, MSH2, PPIL1, PRKAG1, ESD, TRIP13, EIF3K, ZNF281, SCYL1, INPPL1,
SSBP1, RPLP0, ATAD3A, SACK1H, NEK9, RANGAP1, PABPC1, TTC9C, HECTD1, RAP1B, GART, MMUT, PSMB5, SLC7A5, TARDBP, PARP12, MRPS16, LYPD3, TIMM50, TEFM, MCAT, GLRX3, SLC2A1, H1-10, MOGS,
GNAT3, RPL13, DNAJA3, BCR, PSMD4, STOM, NAPA, VTA1, ATP6V1A, CSNK2B, SRSF1, ATG7, SNRNP200, HSP90AA4P, RALY, SHMT2, CYC1, DNM1L, CHI3L1, UBE2M, IGF2R, UPF1, HNRNPM, ELP1, HMGA1,
HNRNPR, MSH6, SPTBN1, FBXL16, AMOTL1, LARS1, MMAB, PTGES3, UQCRC2, PACSIN3, CHD8, SMARCA4, MRPS23, BOLA2, GNA12, CAPZA1, PDCD6IP, ATP6V1B2, HAUS2, TOMM34, GCN1, HBZ, IST1, ATP6V1H, HAUS4,
SYK, ACLY, TIMM21, HADHA, H2BC13, UTP18, RPL30, RCC1L, HNRNPC, TRUB2, GNAT2, STRN3, DDX17, HK2, RPL14, ZWILCH, RBMX, CAND1, TOP1, SMCHD1, PSMD13, PAICS, SLC25A5, DBT, ACP1,
STON2, PPIA, EIF4A2, SH3BP1, PSMA2, BAG6, TIAL1, GCC2, RARS2, MRPS11, DOCK8, POLRMT, RBFA, YARS2, PPP6C, PPP1CC, POLR2B, TECR, RACK1, ACTN3, CPT1A, HP1BP3, KPNB1, TUBB4B, ATAD1,
FSCN1, H4C6, CTTNBP2, DRG1, MRPL55, STAT5B, NOMO1, S100A8, PPT1, CCT7, UQCRC1, ZNF317, CLPX, SAR1B, PPA1, MRPL2, PSMD7, TUBB2A, RPS23, VIM, MMS19, PMPCA, HDHD5, RPS6KA3, YWHAQ,
MACROH2A1, ABCE1, FUBP1, DDX39B, PTBP1, NAT10, ATP5F1A, PCCB, RRM1, RPS4X, RPL19, NIPSNAP1, CAPZB, IPO5, SRSF6, DPYSL2, WASHC5, GNB1L, MRPL39, COPA, DNAJA1, GNB4, PUS1, SLC25A4, LNX2,
EIF3L, ARHGEF2, PRKDC, PLIN3, TRRAP, RPL28, RPUSD4, ARF4, TUBB1, PUM1, TRIM28, DLST, RPS6KA2, RAC1, HSPA1B, ETFA, TFAM, ARL2, ACTG1, SRP9, EIF4G2, STXBP2, HMGB2, RPN2, CLTA,
MRPL58, RPS5, MBNL1, ATAD3B, MRPL49, CAD, HACL2, NOP56, RAB35, DDX20, XPO5, UBAP2L, HUWE1, ABCG2, CPSF7, MRPL14, TRIM69, ACOT9, EIF2S1, MRM3, PRRC2C, SLC25A10, PTPN13, PLS1, EIF4G1,
RPS19, CYFIP2, MRPL21, SCCPDH, PPIH, NACA, YES1, NSUN2, EPS15L1, LDHA, SKP2, MRPL12, MRPS18A, ISCA1, MYBBP1A, FLNC, LSM3, GAPDH, SEC24C, ERGIC3, SF3A1, PRDX5, VCP, MRPL47, SRPRA,
CTPS2, MRPS10, HNRNPD, DECR1, HSPH1, KRT1, TNPO2, PTK2B, NTPCR, CHTF18, MYO1F, IDH2, RPL13A, XRCC4, DDX6, VCAM1, NAA38, COPB1, RAP2B, ATP2B1, MRPL44, BYSL, DNAJC9, MCU, HAUS6,
EIF4H, KRT18, HNRNPA0, CCT4, IKBKG, PRORP, SEPTIN7, ILF3, MPDZ, RPS20, RPL31, LPCAT2, LANCL1, KRT6A, DHX9, UBE3C, DDX3X, EIF3A, STRN4, PSMC2, PABPC3, NUP93, MTA2, ANAPC1, SUPV3L1,
MYO9A, PSMC4, NUDC, CSE1L, PSMA7, EIF3C, RCN2, POLDIP2, MRPS25, U2AF2, PSME3, MRPS17, METTL17, PKM, NDUFA9, ATP2B2, LCP1, DPM1, ATP2A3, PSMB1, DHX16, PARP1, EIF4A3, RNPEP, PPP1R12A,
ERCC3, MOB1A, NUCLEOLIN, DBN1, HIP1, NAA15, TUBB8, RPS13, ATP2B3, EIF3H, KRT10, TWNK, UQCRFS1, GRK2, ZNF462, MRPL9, HSPD1, ACTR2, DNM2, DNMT1, DIMT1, PFKP, ITGA5, YWHAH, UBA7,
MAPK1, MCM5, HAUS1, GFPT2, TIA1, STRIP2, PGAM5, CAT, PARS2, PALS1, ZRANB1, HSP90AB2P, HSP90AA1, RPUSD3, PTCD1, ADRB2, RPA2, IMMT, LGALS3BP, IPO13, TLN1, CBX3, RAC2, SART3, ESYT1,
ENO1, KRT16, TAGLN2, CNOT3, XRCC6, AP2B1, TIMM13, EXOC5, KIF5B, SND1, SEC61A1, GNAS, ATP5MF, TUBB4A, MRPS28, MYH9, HNRNPA2B1, ZNF121, HNRNPH1, HEATR1, AKAP8, SUMO2, CNOT11, RUVBL2, FYN,
NEXN, PRMT5, CCT2, MYC, VAPA, ANAPC5, COX4I1, EIF3B, BEGAIN, FLAD1, AIMP1, YBX1, VAMP8, MRPS5, ITGB1, RPS8, SLC25A12, LMAN2, YTHDF2, CHMP4B, GRPEL1, XRN1, IDH3A, CAPN1, ARHGEF7,
MRPL48, SACK1B, ABCB7, PRDX6, CHD2, LDHB, DHCR7, PSMC6, RPSA, ZMYND11, FAM120C, CORO7, MRPS2, CAPRIN1, ARF5, RPS14, EEF1E1, PDCD10, RPS3, CFL1, PSMD1, NDUFS1, HIP1R, FAF2, RPL26,
RBAK, SF3B3, NSUN4, MAX, PELO, HSPA9, XRCC5, ATAD3C, IKBKB, ATP1A4, ELAVL1, ACTL6A, MYO9B, CYFIP1, STXBP4, EIF3E, OAT, GTF3C4, SIRT7, FARSB, ATP2A2, UBL5, U2SURP, RPS9, TRMT1L,
MRPS9, CPVL, COLGALT1, ACTG2, PSMD3, DDB1, RPS18, POLR2A, CCT3, CCT5, VARS2, GNAI1, HBG2, KIF5C, IGF2BP1, TCP1, GNB2, LONP1, PARD3, CNOT1, FDFT1, ECI1, EIF3D, ANKHD1, MRTO4,
PSMA3, MYO1E, PSMC1, MRPS18B, EIF4ENIF1, MRM1, EDC4, EEF1D, CTSH, CSNK1A1, ATXN2L, PSMD14, VDAC2, SKP1, DDX1, RPL7A, SMC2, TTC27, PTPN11, HSP90AB1, PDHA1, DNAJC7, COPE, MYO18A, PLS3,
DDX5, ACAT1, APRT, AP2S1, GLUD1, KRT19, OXA1L, HNRNPCL1, CYRIB, TUBAL3, NDUFV1, EIF4E, DCTN2, ELMO2, GNAI2, SFXN1, MYL6, CPSF6, GNG12, CACYBP, ATP4A, MOV10, GCDH, HDAC5, CCAR1,
LARP1, KARS1, SEC61B, LYN, SPTLC1, YWHAG, KIDINS220, NUP205, MRPL17, MRPS27, LRPPRC, EEF1B2, MRPL1, THNSL1, LPCAT1, ZNF106, ATP5F1C, SLC25A1, EIF3I, MSH3, SQOR, RTN4RL2, FGFR1OP2, GNAL, PICALM,
GNAO1, ADARB2, EIF4A1, SEC31A, RPL6, NUP210, SDHB, PRPF3, TPP1, WDR36, RPL17, ZNF362, TXN, STMN1, ALDH1L2, PRDX2, SLC25A13, PHB1, NDUFS3, RCC2, PABPC4, TUBGCP2, ILF2, TARS2, FASTKD2,
SQSTM1, RPL8, MCM6, QKI, CSTF3, PSMA1, POLD1, PPA2, AGFG1, GANAB, SCFD2, HSPA8, SCAP, ATP1A1, CPT2, RPS27, MAP4K4, KLC1, PSMC5, ANXA1, VASP, ATP2B4, ARHGAP4, MRPL20, CAPNS1,
IPO7, RSL1D1, PSMD12, IDH3G, BLVRB, AP2M1, CNOT10, SDHA, MCM3, CCN1, PRDX3, CAMK2D, CDK1, AP2A1, WDR33, HNRNPA3, EIF3F, EPS15, H3-4, ADAMTSL4, DHX15, HDAC2, EP400, IPO4, STOML2,
NUP214, PNP, EIF4G3, KRT8, AFDN, GSTP1, NUP155, PCBP2, NRDC, MDH2, SUMO3, PCM1, DNAJB6, NCAPG, FKBP8, MRPS7, CHD4, SDCBP, MRPS24, FAR1, IDH1, HNRNPA1L2, HAT1, ZNF592, TUBA4A,
AP3B1, PDK3, SLIRP, DDX18, PTGES2, HIGD1A, AKAP8L, LMNB1, RBBP4, RPL18, RANBP1, GPRC5A, CAPN2, PPP2R1B, SHOC2, OPLAH, SARS1, ATP5MG, ATP1A2, DYNC1I2, SF1, PYCR1, NDUFS2, GRB2, NCKAP1L,
ATP1A3, KIF2C, AGPAT5, ITGB2, RPL10, ATP5PD, RPS25, PHGDH, DIAPH1, AARS1, RBM3, HARS2, HMGB1, S100A7, DAZAP1, MRPL50, HNRNPL, PLAA, TTLL12, PHF5A, CIRBP, SLC25A24, TMLHE, COASY, NDUFS8,
MRPL43, EPRS1, CHMP2A, SLC25A11, CDK2, GTF2B, MRPL27, ASNS, MRPL13, MYL4, GNAI3, ACAD9, DNAJA2, RAN, RAF1, PES1, SEC23B, MTREX, XPO4, ETF1, GNB1, KCTD12, CORO1C, EEF2, PLOD1,
PRKACA, RAB10, BUB3, CTTNBP2NL, RAVER1, PPP1CB, IPO8, RFC4, IQGAP2, GTF2I, NDUFA13, MCCC2, SERPINH1, DDX28, DHX30, PMPCB, AIFM1, HEATR3, SVIL, COQ8A, NOA1, SYNCRIP, TARS1, ARID5B, AK2,
HADHB, TFB1M, PCBP1, MTHFD1, ACTN1, TBC1D15, INO80B, SNX3, MRPS14, FLOT2, GARS1, CBL, TUBB6, CHCHD1, CYCS, CCT6A, HAUS5, IDH3B, ZMPSTE24, MRPL32, RPS21, EMD, PPID, MCM7, HSP90B1,
PSMB6, TMOD3, EFTUD2, RPS24, CENPV, SNRPD1, CSNK1A1L, CCT8, MRPL28, RPP30, TUBB, STRIP1, PMVK, TUBB3, COPG2, PSME4, HNRNPA1, MRPS30, SARS2, RPL15, UBR4, ALDH2, TOP2A, HSPE1, TRAP1,
DCAF7, AGK, POLE, CKAP4, AASS, MARS1, SNU13, SMARCB1, ARL1, RUVBL1, H1-4, MRPL22, H2BC21, RPS10, PSMD6, IRAK1, HASPIN, MRPS35, TCERG1, NDUFAF3, FASN, NPM1, KPNA2, RPL21, IQGAP1,
QARS, OLA1, RFC3, PSMA4, HNRNPDL, RANBP2, CAP1, CEPT1, ALPP, HSP90AA2P, BCKDK, VDAC1, OGT, CUL4A, KIF5A, GP1BB, MDN1, STAT3, SUMO1, PSMD11, FLOT1, CUL4B, RCC1, SSRP1, ACOT8,
MRPL11, RPN1, SCRIB, PRKCD, PSMC3, GNA13, MRPL54, CTSD, RSBN1, ESYT2, HBG1, MTG1, RPS28, MEMO1, PNPT1, SLC25A6, IKBIP, TUFM, UBA1, VCL, UBC, G3BP1, VDAC3, SSR4, CNBP,
EEF1G, CANX, LRRC59, HSPB1, PRPF6, MRPL41, HBE1, SMC4, GALK1, SEC63, RPL7, GTPBP10, LETM1, UTRN, RPS15A, DDX42, DDX52, XPO7, EBNA1BP2, CARD9, STRN, HARS1, SFXN3, PSMD2, MRPL40,
MRPL46, PNMA2, MRPS21, MRPL18, CUL7, PFDN2, SPECC1, PSMB4, KTN1, SLIT2, GNAT1, ATP2A1, GLDC, CRKL, PUSL1, PPP2R2A, MRPL37, RPS7, RPL22, SMARCC1, MRPL3
